Organism: Homo sapiens
Source: Harmonizome dataset GeneRIF Biological Term Annotations
Set type: biological term
Association: gene-biological term associations from literature-supported statements describing functions of genes
Measurement: association by literature curation

Genes (39):
- ABCB1 (ATP binding cassette subfamily B member 1)
- ABCC2 (ATP binding cassette subfamily C member 2)
- ABCG2 (ATP binding cassette subfamily G member 2 (JR blood group))
- ALB (albumin)
- BIRC2 (baculoviral IAP repeat containing 2)
- CD36 (CD36 molecule (CD36 blood group))
- COMT (catechol-O-methyltransferase)
- CYP2B6 (cytochrome P450 family 2 subfamily B member 6)
- CYP2C19 (cytochrome P450 family 2 subfamily C member 19)
- CYP2C8 (cytochrome P450 family 2 subfamily C member 8)
- CYP2C9 (cytochrome P450 family 2 subfamily C member 9)
- CYP2D6 (cytochrome P450 family 2 subfamily D member 6 (gene/pseudogene))
- CYP3A4 (cytochrome P450 family 3 subfamily A member 4)
- CYP3A5 (cytochrome P450 family 3 subfamily A member 5)
- DPYD (dihydropyrimidine dehydrogenase)
- EGFR (epidermal growth factor receptor)
- EPO (erythropoietin)
- GPC3 (glypican 3)
- GPR119 (G protein-coupled receptor 119)
- HGF (hepatocyte growth factor)
- IGF1 (insulin like growth factor 1)
- IGFBP3 (insulin like growth factor binding protein 3)
- IL10 (interleukin 10)
- MAOB (monoamine oxidase B)
- MMP9 (matrix metallopeptidase 9)
- NAT2 (N-acetyltransferase 2)
- NPSR1 (neuropeptide S receptor 1)
- OLR1 (oxidized low density lipoprotein receptor 1)
- OPRM1 (opioid receptor mu 1)
- PTK2 (protein tyrosine kinase 2)
- PTK2B (protein tyrosine kinase 2 beta)
- SCARB1 (scavenger receptor class B member 1)
- SLC22A2 (solute carrier family 22 member 2)
- SLCO1B1 (solute carrier organic anion transporter family member 1B1)
- SLCO1B3 (solute carrier organic anion transporter family member 1B3)
- SLCO2B1 (solute carrier organic anion transporter family member 2B1)
- UGT2B7 (UDP glucuronosyltransferase family 2 member B7)
- VKORC1 (vitamin K epoxide reductase complex subunit 1)
- XIAP (X-linked inhibitor of apoptosis)

Set: pharmacokinetic
